# pyelonephritis

Organism: Mus musculus
Source: Rat Genome Database disease ontology annotations
Evidence codes: IMP mutant phenotype; ISO sequence orthology

Inflammation of the KIDNEY involving the renal parenchyma (the NEPHRONS); KIDNEY PELVIS; and KIDNEY CALICES. It is characterized by ABDOMINAL PAIN; FEVER; NAUSEA; VOMITING; and occasionally DIARRHEA.

Genes annotated directly (21):
- Pim1 (Pim1, proto-oncogene, serine/threonine kinase): ISO from CTD PMID:23565217
- Il3 (interleukin 3): ISO PMID:18214547
- Crp (C-reactive protein, pentraxin-related): ISO PMID:21797109
- Bmp7 (bone morphogenetic protein 7): ISO PMID:16034630
- Shank3 (SH3 and multiple ankyrin repeat domains 3): ISO from ClinVar
- Cxcr2 (C-X-C motif chemokine receptor 2): IMP PMID:21814172
- Il1rn (interleukin 1 receptor antagonist): ISO PMID:8640042
- Cxcr1 (C-X-C motif chemokine receptor 1): ISO PMID:17786197; ISO PMID:22325052
- B2m (beta-2 microglobulin): ISO PMID:21797109
- Ambp (alpha 1 microglobulin/bikunin precursor): ISO PMID:19205372
- Retn (resistin): ISO PMID:20178460
- Cyb5a (cytochrome b5 type A (microsomal)): ISO PMID:9848217
- Ace (angiotensin I converting enzyme): ISO PMID:10504496
- Alx4 (aristaless-like homeobox 4): ISO from ClinVar PMID:19692347
- Eps8 (EGFR pathway substrate 8): ISO from ClinVar
- Pgf (placental growth factor): ISO PMID:20213923
- Cfb (complement factor B): ISO PMID:20218820
- Calca (calcitonin/calcitonin-related polypeptide, alpha): ISO PMID:15286264
- Hnf1b (HNF1 homeobox B): ISO from ClinVar PMID:25741868
- Set (SET nuclear proto-oncogene): ISO from ClinVar PMID:25741868
- Tlr1 (toll-like receptor 1): susceptibility, ISO PMID:19543401

Further genes annotated to more specific terms (2):
Rbp4 Cxcl15

Identifier: DOID:11400
Synonyms: Necrotizing Pyelonephritis; Pyelonephritis, Acute Necrotizing
Parent terms: is a interstitial nephritis; is a pyelitis
Child terms with annotated genes: acute pyelonephritis (3)
